myeloid leukemia cell
Homo sapiens, TISSUES (Jensen lab), knowledge channel; confidence from 1 to 5

A malignant neoplasm of blood-forming tissues; marked by proliferation of myelocytes and their presence in the blood.

Identifier: BTO:0001056
Parent terms: is a leukemia cell
Child terms with annotated genes: chronic myeloid leukemia cell (14); acute myeloid leukemia cell (35)
Aspect: BrendaTissueOBO

Genes annotated directly: confidence 4, UniProtKB-RC (64):
- ACOT13 (acyl-CoA thioesterase 13)
- BCAP31 (B cell receptor associated protein 31)
- BIRC5 (baculoviral IAP repeat containing 5)
- CACYBP (calcyclin binding protein)
- CCDC85B (coiled-coil domain containing 85B)
- CD14 (CD14 molecule)
- CD33 (CD33 molecule)
- CD44 (CD44 molecule (IN blood group))
- CEP70 (centrosomal protein 70)
- CHMP5 (charged multivesicular body protein 5)
- CKS1B (CDC28 protein kinase regulatory subunit 1B)
- CLCN6 (Cl-/H+ antiporter 6)
- CXCL8 (C-X-C motif chemokine ligand 8)
- DESI2 (desumoylating isopeptidase 2)
- DHX32 (DEAH-box helicase 32 (putative))
- DMTF1 (cyclin D binding myb like transcription factor 1)
- DYRK1A (dual specificity tyrosine phosphorylation regulated kinase 1A)
- EGLN1 (egl-9 family hypoxia inducible factor 1)
- ELF2 (E74 like ETS transcription factor 2)
- FOXD3 (forkhead box D3)
- GOPC (golgi associated PDZ and coiled-coil motif containing)
- HAUS1 (HAUS augmin like complex subunit 1)
- HHEX (hematopoietically expressed homeobox)
- HMGN3 (high mobility group nucleosomal binding domain 3)
- HSDL1 (hydroxysteroid dehydrogenase like 1)
- HTATSF1 (HIV-1 Tat specific factor 1)
- IER2 (immediate early response 2)
- IL4R (interleukin 4 receptor)
- LGALS1 (galectin 1)
- LY6E (lymphocyte antigen 6 family member E)
- LYAR (Ly1 antibody reactive)
- MAGEC2 (MAGE family member C2)
- MCL1 (MCL1 apoptosis regulator, BCL2 family member)
- MCM7 (minichromosome maintenance complex component 7)
- MGAT1 (alpha-1,3-mannosyl-glycoprotein 2-beta-N-acetylglucosaminyltransferase)
- MLST8 (MTOR associated protein MLST8)
- MLX (MAX dimerization protein MLX)
- MPC1 (mitochondrial pyruvate carrier 1)
- MRPL16 (mitochondrial ribosomal protein L16)
- MYC (MYC proto-oncogene, bHLH transcription factor)
- NFE2L2 (NFE2 like bZIP transcription factor 2)
- NFU1 (NFU1 iron-sulfur cluster scaffold)
- NUF2 (NUF2 component of NDC80 kinetochore complex)
- OS9 (OS9 endoplasmic reticulum lectin)
- P2RY11 (purinergic receptor P2Y11)
- PHACTR3 (phosphatase and actin regulator 3)
- POMP (proteasome maturation protein)
- PPAN (peter pan homolog)
- PRG2 (proteoglycan 2, pro eosinophil major basic protein)
- PTPMT1 (protein tyrosine phosphatase mitochondrial 1)
- SAP30L (SAP30 like)
- SCARB1 (scavenger receptor class B member 1)
- SF1 (splicing factor 1)
- SMAD2 (SMAD family member 2)
- SOCS1 (suppressor of cytokine signaling 1)
- SSU72 (SSU72 homolog, RNA polymerase II CTD phosphatase)
- TFR2 (transferrin receptor 2)
- TMCO1 (transmembrane and coiled-coil domains 1)
- TOMM22 (translocase of outer mitochondrial membrane 22)
- TP53BP1 (tumor protein p53 binding protein 1)
- TRPM2 (transient receptor potential cation channel subfamily M member 2)
- VASP (vasodilator stimulated phosphoprotein)
- XPO1 (exportin 1)
- ZNF706 (zinc finger protein 706)
